white fat cell differentiation
Sus scrofa, Gene Ontology annotations

The process in which a relatively unspecialized cell acquires specialized features of a white adipocyte, an animal connective tissue cell involved in energy storage. White adipocytes have cytoplasmic lipids arranged in a unique vacuole.

Identifier: GO:0050872
Synonyms: white adipocyte cell differentiation; white adipocyte differentiation
Parent terms: is a fat cell differentiation
Aspect: biological process
Evidence codes: IBA biological aspect of ancestor; IEA electronic annotation; ISS sequence or structural similarity

Genes annotated directly (1):
- ADIG (adipogenin): involved in, ISS; IBA

Genes annotated directly: involved in, IEA (5):
- ATF2 (activating transcription factor 2)
- NPR2 (natriuretic peptide receptor 2)
- SACK1A (scaffolding CK1 anchoring protein A)
- TLE3 (TLE family member 3, transcriptional corepressor)
- ZNF423 (zinc finger protein 423)
